Organism: Xenopus laevis
Source: Gene Ontology annotations
Aspect: molecular function
Evidence codes: IEA electronic annotation

Genes annotated directly (2):
- itpr1.S: enables, IEA
- itpr1.L: enables, IEA

GO term: inositol 1,4,5 trisphosphate binding
Binding to inositol 1,4,5 trisphosphate.
Identifier: GO:0070679
Synonyms: InsP3 binding; IP3 binding
Parent terms: is a anion binding; is a alcohol binding
